# INTELLECTUAL DEVELOPMENTAL DISORDER WITH HYPOTONIA AND BEHAVIORAL ABNORMALITIES

Organism: Homo sapiens
Source: Rat Genome Database disease ontology annotations
Evidence codes: IAGP association of genotype and phenotype

A disease characterized by onset of hypotonia and variably impaired global developmental delay in infancy.

Genes annotated directly (1):
- CDK8 (cyclin dependent kinase 8): IAGP from ClinVar; IAGP from OMIM; IAGP from ClinVar PMID:25741868; 2 more

Identifier: DOID:9001861
Synonyms: CDK8-related condition; IDDHBA
Parent terms: is a intellectual disability; is a Muscle Hypotonia
